# Succinic semialdehyde dehydrogenase deficiency

Organism: Homo sapiens
Source: Enrichr library Jensen DISEASES
Set type: genes associated with a disease
Resource: http://diseases.jensenlab.org/

Genes (16):
ABAT, ADH6, AKR7A2, ALDH1B1, ALDH2, ALDH3A2, ALDH4A1, ALDH5A1, ALDH6A1, ALDH7A1, ALDH9A1, GABRR1, GABRR2, GABRR3, GAD1, GAD2
